# ZBED4 (zinc finger BED-type containing 4)

Organism: Homo sapiens
Source: ChEA3 tissue library, innate immunity
Content: genes co-expressed with the factor in samples of this tissue

Co-expressed genes (300):
SPEN, LARP1, TAF4, WDR82, TRRAP, EP400, POM121, ANKRD17, PAK2, UBN1, FOXK2, CTCF, MED14, SF1, UBA2, EIF4G1, GSPT1, USP7, KHSRP, HNRNPUL1, MT-ND5, PRRC2A, ZFP91, POM121C, EIF4G2,
IPO7, RCOR1, SRCAP, ARID1A, U2AF2, SLC7A1, ICE1, ZNF146, ZMIZ1, ZNF609, GTF3C4, PDS5A, IREB2, HIPK1, STRN, SMARCC1, CPSF7, SYNCRIP, GPATCH8, CHAMP1, PRP4K, RANBP9, SETD1A, EEF2, WNK1,
POGK, TRIM33, HCFC1, MED1, U2SURP, DDX42, RBM12, SBF1, UBQLN1, DDX21, RBM27, FAM20B, RALGAPB, USP34, BRD1, PPP4R3B, TCERG1, CIC, ILF3, CBL, NR2C2, MT-ND4, GATAD2A, CAPRIN1, SRRM2,
OSBP, TMEM201, ADNP2, SF3A1, TCF20, ATP2A2, ITPRID2, PKD1P6, TAF5L, EP300, MDC1, CNOT6, SIN3A, UBAP2, UBAP2L, SRP72, KPNA4, TOPBP1, POLR1A, MED12, AKAP1, SMG1, FBXO41, RBM15B, BAZ1B,
URB1, DCAF7, BICD2, DNAJC21, RNMT, HUWE1, FAM193A, CDK13, USP36, USP14, CHD4, FBXW2, DCAF1, THAP12, SOCS4, PRRC2C, SCAF8, HECTD4, ATXN2L, WIZ, PBRM1, SEC31A, INO80, SMARCAD1, ARFGEF1,
KMT2D, SLAIN2, DCAF17, HMGXB4, CNOT1, ATL2, PAPOLA, QSER1, TRAPPC10, TSHZ1, QRICH1, TSTD2, TSSK4, TAB3, MTDH, HOOK3, MED13L, KDM5C, RBM33, VHL, RAVER1, RNF38, KMT2C, WAPL, LIG3,
PIGCP1, ASXL2, MLLT10, UBQLN4, UBXN7, PKD1P1, NFYA, ZHX1, NSD1, RP11-1212A22.1, GTF2I, CRAMP1, ZXDB, ATXN1L, PDPR, RP4-800G7.3, GSE1, ZNF512B, SOS2, KMT5A, PPP1R9B, TGFBRAP1, BPNT2, ROCK1, PRPF8,
BIVM-ERCC5, NECTIN1, CREBBP, RALGAPA2, BRD2, PRR14L, USF3, KPNA3, PANK3, TASOR2, TOMM70, SON, SNRNP200, DDB1, SMC5, UBE3C, UBE4B, SETD1B, SEC16A, R3HDM1, PPP3R1, AHCTF1, PRDM10, HIPK2, SETD2,
CHD8, FASN, PBX2, ACLY, RAI1, TRIM44, PIKFYVE, RBM26, RAD23B, GCN1, ZNF621, PABPC1, FBXO30, NUFIP2, LATS1, TATDN2P2, CSDE1, MBTD1, HP1BP3, UBE2G2, MDN1, RANBP2, ZNF24, CFAP97, KIF5B,
TNKS2, POGZ, EPB41, NUP153, CDK12, OTUD4, ZBTB33, MIEF1, MAPK6, TAOK1, BCOR, PPAT, NOP9, NOP14, AHDC1, NKRF, BAG6, AKAP11, XPO1, ARHGEF7, ZNF236, TAF1, KMT2B, KLF13, UBP1,
CELF1, CAMSAP1, PRR12, MAPK1, SUZ12, GPATCH2L, MT-ND2, ZSCAN29, SMC1A, GATAD2B, TNRC18, REST, ZNF217, ZKSCAN8, BTBD3, ARID1B, NCOA1, BCLAF1, DIAPH1, TET3, C5orf24, LRRC58, SREBF2, WAC, HNRNPA3,
EIF4B, CEP85, TMED8, MTCL2, GLYR1, BRPF1, DDX17, SETD5, PUM2, ALMS1, RP11-958N24.1, MTREX, FLNB, PPFIA1, CHERP, ZNF740, AHNAK, ZBTB34, POLR2B, AHCYL1, TRAK1, GUF1, NIN, ZC3H11A, TASOR
